Organism: Mus musculus
Source: Mouse Genome Informatics, Mammalian Phenotype annotations of single-gene genotypes

Genes whose perturbation gives this phenotype (25):
- Apc (APC, WNT signaling pathway regulator): Apc<Min>/Apc<+> PMID:11215675
- Cdk2 (cyclin dependent kinase 2): Cdk2<tm1Sgo>/Cdk2<tm1Sgo> PMID:12923533; Cdk2<tm1Kald>/Cdk2<tm1Kald> PMID:14561402
- Cpeb3 (cytoplasmic polyadenylation element binding protein 3): Cpeb3<em1Gaoxu>/Cpeb3<em1Gaoxu> PMID:34930897
- Faap100 (Fanconi anemia core complex associated protein 100): Faap100<em1Jzc>/Faap100<em1Jzc> PMID:37580696
- Fmr1 (fragile X messenger ribonucleoprotein 1): Fmr1<tm1Usdn>/Fmr1<tm1Usdn> PMID:22470123
- Fshr (follicle stimulating hormone receptor): Fshr<tm1Saco>/Fshr<+> PMID:14502087
- Helq (helicase, POLQ-like): Helq<Gt(RRF112)Byg>/Helq<+> PMID:24005329; Helq<Gt(RRF112)Byg>/Helq<Gt(RRF112)Byg> PMID:24005329
- Kl (klotho): Kl<kl>/Kl<kl> PMID:9363890
- Lhx8 (LIM homeobox protein 8): Lhx8<tm1Lmgd>/Lhx8<tm1Lmgd> PMID:18509161
- Mad2l2 (MAD2 mitotic arrest deficient-like 2): Mad2l2<tm1Ymu>/Mad2l2<tm1Ymu> PMID:23463509
- Mcmdc2 (minichromosome maintenance domain containing 2): Mcmdc2<tm3b(EUCOMM)Hmgu>/Mcmdc2<tm3b(EUCOMM)Hmgu> PMID:27760146
- Mcph1 (microcephaly, primary autosomal recessive 1): Mcph1<tm1.1Zqw>/Mcph1<tm1.1Zqw> PMID:21947081
- Msh5 (mutS homolog 5): Msh5<em1Jzc>/Msh5<em1Jzc> PMID:28175301
- Nobox (NOBOX oogenesis homeobox): Nobox<tm1Rajk>/Nobox<tm1Rajk> PMID:15326356
- Prokr2 (prokineticin receptor 2): Prokr2<tm1Api>/Prokr2<tm1Api> PMID:16537498
- Ptpn6 (protein tyrosine phosphatase, non-receptor type 6): Ptpn6<me-B2>/Ptpn6<me-B2> PMID:21435452
- Rad21l (RAD21-like (S. pombe)): Rad21l<tm1Amp>/Rad21l<tm1Amp> PMID:21743440
- Rad50 (RAD50 double strand break repair protein): Rad50<tm4.1Jpt>/Rad50<+> PMID:24532689
- Rfwd3 (ring finger and WD repeat domain 3): Rfwd3<tm1.1Dtch>/Rfwd3<tm1.1Dtch> PMID:28691929
- Safb (scaffold attachment factor B): Safb<tm1So>/Safb<tm1So> PMID:15798188
- Sohlh1 (spermatogenesis and oogenesis specific basic helix-loop-helix 1): Sohlh1<tm1Rajk>/Sohlh1<tm1Rajk> PMID:16690745
- Sohlh2 (spermatogenesis and oogenesis specific basic helix-loop-helix 2): Sohlh2<tm1Miya>/Sohlh2<tm1Miya> PMID:19014927; Sohlh2<tm1Rajk>/Sohlh2<tm1Rajk> PMID:18753606
- Sox17 (SRY (sex determining region Y)-box 17): Sox17<SHIVA>/Sox17<+> PMID:25141153
- Spdya (speedy/RINGO cell cycle regulator family, member A): Spdya<tm1.1Klad>/Spdya<tm1.1Klad> PMID:28031483
- Ythdc2 (YTH domain containing 2): Ythdc2<em1Embrp>/Ythdc2<em1Embrp> PMID:29033321; Ythdc2<em2Embrp>/Ythdc2<em2Embrp> PMID:29033321

Phenotype: ovary atrophy
acquired diminution of the size of the ovaries associated with wasting as from death and reabsorption of cells, diminished cellular proliferation, decreased cellular volume, pressure, ischemia, malnutrition, reduced function or malfunction, or hormonal changes
Identifier: MP:0004833
Synonyms: ovarian atrophy
Parent terms: is a small ovary
